microRNA set: AGCUUGG
Species: Homo sapiens
Database: miEAA, miRBase Seed family mature

microRNAs (2):
- hsa-miR-4538
- hsa-miR-4453
